Organism: Mus musculus
Source: miEAA, GO Annotations indirect mature

microRNAs (11):
mmu-miR-181a-5p, mmu-miR-3076-5p, mmu-miR-335-3p, mmu-miR-466d-5p, mmu-miR-466i-5p, mmu-miR-466k, mmu-miR-466l-5p, mmu-miR-493-3p, mmu-miR-669b-5p, mmu-miR-7b-5p, mmu-miR-9-5p

microRNA set: stromal-epithelial cell signaling involved in prostate gland development (GO:0044345)
